LOXIMVI
Homo sapiens, Harmonizome dataset CCLE Cell Line Gene Mutation Profiles

Human melanoma cell line. (BRENDA Tissue and Enzyme Source Ontology, BTO_0004151)

Set type: cell line
Association: gene-cell line associations by mutation of gene in cell line
Measurement: gene mutation by hybrid capture sequencing

Genes (94):
ETV1 CARD11 ACACA CSF1R MAML3 ADAM17 NEK3 MCM3AP-AS1 MYH1 TRIM42 PPARGC1A ABCC3 TEC GRIA3 NF1 CDKL5 RECQL4 USP6 FGFR3 NR1H2 PLEKHA5 HERC2 TSC2 NOS2 CEP43
ADGRG4 SLC22A15 PAX3 RANBP17 VEGFC NCAM1 TRIB1 SEMA3B F8 DBF4 NIPBL CYP2B6 PRKDC EPHB6 ABL2 ADAM28 ALPK2 TRIP11 PKHD1 TP63 EIF4E CCND1 EPS15 BMF FLI1
BRAF UNC79 BICRA EPHA3 PDGFRA CSMD3 HIF1A FN1 EIF4B TRPS1 BIRC6 PRKCE LATS2 DNAH8 EIF3A MAP3K14 INHBA BLNK SORL1 CYP27B1 LATS1 AMHR2 GUCY2C TEK TTN
BMP2K AURKC PIK3R2 SNRK ROBO2 TMEM123 CLTCL1 ARID1A AKAP12 ALPK1 EGF RPS6KA5 ILK NCOA3 PTPRC MECOM PDE4DIP AKAP9 FMN2
